# Selpercatinib

Organism: Homo sapiens
Source: Probes & Drugs

Targets (8):
- FGFR1 (fibroblast growth factor receptor 1): inhibitor
- FGFR2 (fibroblast growth factor receptor 2): inhibitor
- FGFR3 (fibroblast growth factor receptor 3): inhibitor
- FLT1 (fms related receptor tyrosine kinase 1): inhibitor
- FLT4 (fms related receptor tyrosine kinase 4): inhibitor
- KCNH2 (potassium voltage-gated channel subfamily H member 2): biochemical pActivity 5.56
- KDR (kinase insert domain receptor): biochemical pActivity 7.0
- RET (ret proto-oncogene): inhibitor; biochemical pActivity 7.85; cellular pActivity 8.91; drug target
